Organism: Drosophila melanogaster
Source: Gene Ontology annotations
Aspect: cellular component
Evidence codes: IBA biological aspect of ancestor; IEA electronic annotation; ISS sequence or structural similarity; NAS non-traceable author statement

Genes annotated directly (5):
- CG1544 (uncharacterized protein): part of, NAS PMID:37272588
- CG33791 (uncharacterized protein): part of, NAS PMID:37272588; ISS; IBA
- CG5214 (uncharacterized protein): part of, NAS PMID:37272588; IEA; ISS
- Dld: part of, NAS PMID:37272588; IBA
- Ogdh: part of, NAS PMID:37272588; ISS; IBA

GO term: oxoglutarate dehydrogenase complex
A multi-enzyme complex that catalyzes the oxidative decarboxylation of alpha-ketoglutarate (also known as 2-oxoglutarate) to form succinyl-CoA. The complex comprises multiple copies of three enzymes referred to as E1, E2 and E3: oxoglutarate dehydrogenase (lipoamide) (E1), dihydrolipoamide S-succinyltransferase (E2) and dihydrolipoamide dehydrogenase (E3). Additional proteins may also be present.
Identifier: GO:0045252
Synonyms: alpha-ketoglutarate dehydrogenase complex; dihydrolipoamide S-succinyltransferase complex; KGDHC
Parent terms: is a tricarboxylic acid cycle heteromeric enzyme complex; is a alpha-ketoacid dehydrogenase complex; is a transferase complex
